# Dendritic cells, Skin

Organism: Homo sapiens
Source: singleCellBase
Tissue: Skin

Markers, PMID 29230012 (3):
CLEC4C, IL3RA, NRP1

Markers, PMID 31836271 (8):
XCR1, WDFY4, CD141hi DC, THBD, DC1 CLEC9A, CLEC9A, CADM1, IDO1

Markers, PMID 31836271 (4):
CD32, CLEC9A, MPPE1, THBD

Markers, PMID 31836271 (9):
SIRPA CLEC10A ITGAX CD1A FCER1A FCGR2B CD1C ITGAM CD1E

Markers, PMID 30388455 (19):
CD4, ITGAM, CD1B, CD1C, CD207, CD83, CD86, ITGA4, LY75, CD40, CD80, PDCD1LG2, CD209, CD1A, CMKLR1, DCX, CCR7, ITGAX, NRP1

Markers, PMID 32438399 (1):
CD1C

Markers, PMID 31010835 (1):
CD1C

Markers, PMID 30355494 (2):
CD301A CD1C

Markers, PMID 31359002 (2):
- CLEC4C (C-type lectin domain family 4 member C)
- FLT3 (fms related receptor tyrosine kinase 3)

Markers, PMID 31836271 (4):
CADM1 CLEC9A DPP4 XCR1

Markers, PMID 31836271 (3):
- FceR1
- SIRPA (signal regulatory protein alpha)
- CD2 (CD2 molecule)

Markers, PMID 31836271 (2):
- CD69 (CD69 molecule)
- CDK1 (cyclin dependent kinase 1)

Markers, PMID 31836271 (21):
CLEC9A, CD1C, PCLAF, TLR7, CD1E, MCOLN2, LAMP3, FCGR2A, IL3RA, PTPRC, CD55, PPIF, CYTIP, CPVL, COTL1, TASL, CLEC4C, LILRA4, CX3CR1, DDIT4, ITGAD

Markers, PMID 31836271 (16):
- CCL17 (C-C motif chemokine ligand 17)
- CCR7 (C-C motif chemokine receptor 7)
- CERS6 (ceramide synthase 6)
- IL15 (interleukin 15)
- IRF4 (interferon regulatory factor 4)
- KIF2A (kinesin family member 2A)
- LAD1 (ladinin 1)
- LAMP3 (lysosome associated membrane protein 3)
- LRRK1 (leucine rich repeat kinase 1)
- MMD (monocyte to macrophage differentiation associated)
- PLAAT3 (phospholipase A and acyltransferase 3)
- POGLUT1 (protein O-glucosyltransferase 1)
- SOCS1 (suppressor of cytokine signaling 1)
- TMCC3 (transmembrane and coiled-coil domain family 3)
- TNFRSF11B (TNF receptor superfamily member 11b)
- TUBB2B (tubulin beta 2B class IIb)

Markers, PMID 31836271 (3):
BIRC3, CCR7, LAMP3

Markers, PMID 31836271 (2):
GPR157 CDK1

Markers, PMID 31836271 (1):
PCLAF

Markers, PMID 31930613 (2):
- AIF1 (allograft inflammatory factor 1)
- PTPRC (protein tyrosine phosphatase receptor type C)

Markers, PMID 32035984 (1):
CD1C

Markers, PMID 32327715 (5):
- CD68 (CD68 molecule)
- LYZ (lysozyme)
- ITGAX (integrin subunit alpha X)
- AIF1 (allograft inflammatory factor 1)
- HLA-DRA (major histocompatibility complex, class II, DR alpha)

Markers, PMID 32403085 (1):
ITGAX

Markers, PMID 32403085 (1):
CD1A

Subtypes: CDC1; CDC1/cDC2; CDC2; Plasmacytoid dendritic cells; CD141 dentric cells; CD1C dendritic cells; CXorf21 dendritic cells; Mature dendritic cells; MCOLN2 dendritic cells; Proliferating dendritic cells; Monocyte-derived dendritic cells; CD11c dendritic cells; CD1A dendritic cells
Papers: Estimation of immune cell content in tumour tissue using single-cell RNA-seq data | Transcriptome landscape of myeloid cells in Human skin reveals diversity, rare populations and putative DC progenitors | A Cancer Cell Program Promotes T Cell Exclusion and Resistance to Checkpoint Blockade | Genome-wide transcriptome analysis of the STAT6-regulated genes in advanced- stage cutaneous T-cell lymphoma | Single-Cell Lymphocyte Heterogeneity in Advanced Cutaneous T-cell Lymphoma Skin Tumors
